Organism: Homo sapiens
Source: ChEA3 tissue library, adipose
Content: genes co-expressed with the factor in samples of this tissue

Co-expressed genes (300):
CHKB, RGL2, ALS2CL, KAT2A, RAPGEF3, APBB3, NEIL1, CAPN11, PILRB, CDK9, DCST2, ARHGEF15, ESAM, MAN2C1, MYO15B, TNFRSF14, CENPT, FAM229A, MTMR9LP, FAM193B, CSAD, ADCY4, HIP1R, NOTCH4, SH2B1,
SCARF1, TBCD, POU6F1, BTNL9, GDPD3, LCAT, SH3GL1P3, PKN3, NXF1, TAF1C, LGI4, FBXW4, HOXB3, GPIHBP1, AC255361.1, UBA7, ARHGAP27, TTLL3, TMEM74B, TSPAN15, MMRN2, COX4I2, HDAC6, CBX7, VIPR1,
FAM156B, SLC25A28, CDK5RAP3, GORASP1, PLA2G6, ABHD14B, CCNL2, ZNF251, ENGASE, NLRP1, CTDSP1, TDRD10, TRIP10, ABTB1, SUN1, TTC31, ROBO4, RP11-864I4.1, INO80E, MLLT6, CYP4F12, ICAM2, PHF1, RP4-635E18.9, LIMS2,
PHYKPL, DOCK6, JMJD7-PLA2G4B, PTPN18, ACCS, PAN2, BGLAP, TIE1, AMY2B, MFNG, TINAGL1, HECTD3, ULK3, ARAP3, PLD2, HSPB6, FADS3, NDRG2, PLVAP, CDH5, RAMP2, ZNF76, RBM6, SLC29A1, LY6G5B,
RAMP3, MT-ND2, ASPRV1, SDR39U1, CD300LG, USHBP1, INPP5K, CCL14, TMEM109, CPNE2, GJA4, ARRDC2, PNPLA7, CENATAC, RALGDS, CPLX1, CA4, MCF2L, LMBR1L, COLQ, COG1, HLA-E, CNPPD1, TNS2, NPIPB3,
IKBKB, RASIP1, DGAT1, OR2S1P, PDGFB, CDK10, HSPA12B, CLEC14A, MKNK1, MAN2A2, CD34, NPEPL1, LENG8, GIGYF1, DDX11, TNFAIP2, ADCY6, CRY2, ANKRD10, CCM2L, RP13-104F24.1, VPS4A, SLC25A29, ASCC2, TUBG2,
TMEM178A, SH2D3C, PER1, EGFL8, ADGRG1, NBEAL2, ACOX2, EGLN2, IRX6, GABBR1, MCAM, DIPK2B, GDPD5, HSF4, VEGFB, MAP3K6, ECHDC2, ACBD4, ARHGAP4, AHSA2P, EFNA1, PLIN1, FES, EPOR, DHRS1,
WASH6P, CRTC2, PABPN1, STRADA, YBX2, INHBB, POU2AF3, AQP7, WASH3P, PYROXD2, MUM1, SPNS3, NPR1, ENTREP1, S1PR1, RGS11, EXOC3L1, MT-CO1, EML3, SEC31B, SAP25, DHRS12, MEOX1, AKAP17A, POPDC2,
HOOK2, AIF1L, CD40, MAPK11, FCGRT, NOD1, SELENBP1, DNAJB2, NMUR1, IL3RA, SH3GLB2, GSTM2, NRBP2, ZDHHC18, TBC1D17, PDE2A, ELMOD3, SNRNP70, AVPR2, WASH7P, ARRDC1, CLK2, MBD6, CIRBP, STAT5B,
TNFSF12, PDCL3P4, FP325317.1, ADM5, PRR14, FLOT1, MOB2, POU5F1P3, ANKRD29, VSIR, TNIP1, ZFAND2B, TCHP, DMTN, PLA2G4B, TRARG1, CRYGS, EGFL7, ARHGEF7, ANXA11, SPNS2, RASL12, PRPF3, RAPGEFL1, FAAH,
VIP, RP4-800G7.2, STPG3, ASLP1, TMUB2, ITPKB, USF2, OXER1, RASGRP2, CDC37, STAT6, EZH1, CTB-167G5.7, PPP1R1A, TMEM37, ANO1, C6orf141, RIPK3, PRKD2, EPHX1, TMEM200B, GIMAP5, FHIP1B, DENND4B, MLXIPL,
NEK3, WASH2P, RENBP, MAPK3, AQP1, GIMAP6, INPP5E, SEMA3G, SIGIRR, XRCC3, ESYT1, SF1, RP11-22B23.1, DCAF8, CYTH1, TMEM198B, ZNF276, NSUN5P1, LYRM9, WNT11, TNFRSF25, GPRC5B, MYO1C, UPK3BL1, TUT1

Transcription factor: CCDC17 (coiled-coil domain containing 17)
